GO term: histone H3 acetyltransferase activity
Species: Bos taurus
Database: Gene Ontology annotations
Description: Catalysis of the reaction: acetyl-CoA + histone H3 = CoA + acetyl-histone H3.
Identifier: GO:0010484
Synonyms: H3 histone acetylase activity; H3 histone acetyltransferase activity
Parent terms: is a histone acetyltransferase activity
Child terms with annotated genes: histone H3K14 acetyltransferase activity (8); histone H3K9 acetyltransferase activity (2); histone H3K18 acetyltransferase activity (2); histone H3K27 acetyltransferase activity (2); histone H3K122 acetyltransferase activity (1)
Aspect: molecular function
Evidence codes: IBA biological aspect of ancestor; IEA electronic annotation

Genes annotated directly (6):
- EP300 (E1A binding protein p300): enables, IEA
- KAT2A (lysine acetyltransferase 2A): enables, IBA; IEA
- KAT2B (lysine acetyltransferase 2B): enables, IBA
- KAT6A (lysine acetyltransferase 6A): enables, IBA
- KAT6B (lysine acetyltransferase 6B): enables, IBA
- MCM3AP (minichromosome maintenance complex component 3 associated protein): enables, IEA

Further genes annotated to more specific terms (7):
BRPF3, CREBBP, GTF3C4, ING4, JADE1, KAT7, MEAF6
